microRNA set: D-erythro-sphingosine kinase activity
Species: Homo sapiens
Database: miEAA, miRPathDB GO Molecular function mature

microRNAs (1):
- hsa-miR-125b-5p
